# positive regulation of cell cycle G1/S phase transition

Organism: Homo sapiens
Source: miEAA, miRPathDB GO Biological process mature

microRNAs (22):
- hsa-miR-1255a
- hsa-miR-1255b-5p
- hsa-miR-125b-5p
- hsa-miR-126-3p
- hsa-miR-133b
- hsa-miR-138-5p
- hsa-miR-146a-5p
- hsa-miR-155-5p
- hsa-miR-16-5p
- hsa-miR-185-5p
- hsa-miR-195-5p
- hsa-miR-196b-5p
- hsa-miR-200a-3p
- hsa-miR-26a-5p
- hsa-miR-27a-5p
- hsa-miR-3191-5p
- hsa-miR-422a
- hsa-miR-424-5p
- hsa-miR-497-5p
- hsa-miR-6826-5p
- hsa-miR-6838-5p
- hsa-miR-99a-5p
